Organism: Mus musculus
Source: miEAA, miRWalk GO mature

microRNAs (43):
mmu-let-7b-5p mmu-mir-10a mmu-miR-10a-5p mmu-miR-124-3p mmu-miR-126a-3p mmu-miR-126a-5p mmu-miR-133a-3p mmu-miR-136-5p mmu-miR-140-5p mmu-miR-146a-5p mmu-miR-148a-3p mmu-miR-149-5p mmu-miR-155-5p mmu-miR-15a-5p mmu-miR-17-5p mmu-miR-190a-5p mmu-miR-19b-3p mmu-miR-1a-3p mmu-miR-206-3p mmu-miR-223-3p mmu-miR-23b-3p mmu-miR-24-3p mmu-miR-26a-5p mmu-miR-27b-3p mmu-miR-297a-5p
mmu-miR-29b-3p mmu-miR-301b-3p mmu-miR-30e-5p mmu-miR-324-3p mmu-miR-33-5p mmu-miR-340-5p mmu-miR-346-5p mmu-miR-34a-5p mmu-miR-34b-5p mmu-miR-362-5p mmu-miR-425-5p mmu-miR-449a-5p mmu-miR-483-3p mmu-miR-541-5p mmu-miR-758-3p mmu-miR-7b-5p mmu-miR-9-5p mmu-miR-93-5p

microRNA set: GO0042826 histone deacetylase binding
